# Vesicle coat

Organism: Homo sapiens
Source: Enrichr library Jensen COMPARTMENTS
Set type: proteins located in a subcellular compartment
Resource: http://compartments.jensenlab.org/

Genes (41):
CLTC SEC24D COPB1 NECAP1 SEC23A COPG2 AP2A1 AP2A2 AP1S1 SYNRG CLTCL1 COPE AP2B1 EPS15 SEC24A VMA21 AFTPH SCYL1 AP1G2 SGIP1 TMED3 COPZ2 NCALD SEC23B SEC31B
SLC18A3 EPN2 CLTA COPZ1 SEC24C SEC24B CLTB DIPK2A COPG1 ARCN1 COPA SEC31A AP2M1 AP2S1 TMED7 COPB2
